Organism: Homo sapiens
Source: Harmonizome dataset DrugBank Drug Targets
Set type: drug
Association: protein-drug associations by manual literature curation
Measurement: association by literature curation

Genes (8):
CYP2E1, CYP3A5, CYP3A7, HTR1A, HTR1B, HTR3A, HTR4, OPRM1

Set: Ondansetron
Link: http://www.drugbank.ca/drugs/DB00904
